MZF1 (myeloid zinc finger 1)
Homo sapiens, ChEA3, Enrichr query co-occurrence library

Content: the 300 genes that most often appear with the factor in gene lists submitted for enrichment analysis

Co-occurring genes (298):
EGR1 BHLHE40 NCOA3 HOOK2 FOS JUN LRIG1 PXDN MELTF GDF15 KLF4 JUNB AURKB CELSR1 DDOST SREBF1 JUND CDKN1A PRKCSH LENG8 MYC DDIT4 BCL6 PKN1 IRF7
CHD6 HHAT FOXO3 MXD4 TCF7L1 TXNIP GATD3 SOX4 CACNA1A RUNX1 WDR90 PTP4A3 MAPK8IP3 VSIG2 KIFC2 SERPINB8 LTBP4 SMAD3 TSC22D3 EFNA2 MRTFA NFIX NR2F1 STAT1 ID1
NR4A2 MIB2 ATF3 GC NCOR2 HOOK1 CTDSP2 NR4A1 MLF2 MYB FANCA PDPK1 IDUA SGSM2 KCNH4 P4HTM ID2 DUSP12 POLR1G TCF7L2 KDM4B ETS1 ARID5B RARA FBF1
CCDC57 NR5A1 IRS2 SMIM29 DPYSL2 CEBPD DNPEP NFIA ZNF692 ABCA7 AGRN FOSB VEGFA PPARG ZBTB7A TNK2 EPAS1 ETF1 RXRA FZD9 ID3 RORA KLF2 RFX1 BCL3
CEBPB HYAL1 ITM2C ULK1 AHNAK TEAD1 NR2F2 NFIC RELB SPHK2 COLEC11 SOX9 LAMA5 KDM5B THRA NEURL1 THBS3 AHR SGK1 KDM6B RREB1 LEF1 HBP1 FOXO1 CROCC
DDIT3 CIRBP DUSP6 MNT HSF4 NPPC ZBTB16 NFIB FOSL2 MXI1 TAF1C ZMYND8 CEBPA NR1D1 PIGQ PRDM1 PLEC NDRG1 CALCOCO1 RALGDS TLE2 ARID3A CHEK2 HMGA1 PRNP
TFAP2A SNAPC4 IRF3 ATG16L2 IRF1 NFIL3 ZBTB7B HSPB1 DMPK STAT2 GRN TCIRG1 BTG2 BMF MAFB CADPS2 MEIS1 KLF6 DUSP5 NAV2 IGFBP3 RHOB GLI2 NEIL1 JUP
PGF FOXP1 EGR2 DDR2 RGS2 FGFR1 LGALS3BP AP1G2 PKD1 KLF9 MEIS2 ACAP3 PIDD1 TINAGL1 APOE TNFAIP3 XBP1P1 FASN CSAD ZEB1 PBX1 ZNF467 FOXC1 EGR3 PIK3IP1
FAM193B NISCH SATB1 E4F1 PLXNB2 SLC2A1 ABCA2 GADD45A ZFHX3 PLAGL1 MYBL2 D2HGDH GATA3 TNFRSF25 SIX5 SSBP4 STAT6 GADD45B ETV4 RFX2 E2F1 KLF13 ARHGAP33 CKB KLHL24
WDR6 CSTB PPP1R15A CUX1 PGAP3 ZFP36L1 IRF9 UCP2 ATP2B4 GAA LTBP2 DHRS3 PGGHG RHPN1 TMEM132A STAT3 COL5A1 ZFP36 CITED2 HEXD MAFF ELF3 ECHDC2 CCNG2 GNPDA1
PPARA FEM1C TM7SF2 CCN2 MEGF6 SLC7A5 NFATC1 NOTCH1 PLXNA3 TSC22D1 ANGPTL4 RFX3 TCEA2 MUC1 E2F2 NPDC1 GATA2 LDLR ESR1 NFKBIZ SPSB3 ISYNA1 TUBGCP6 PLPPR3 PNPLA7
NAPSA PLXNB1 COL18A1 HDAC5 CLCN7 ADM PML MKNK2 PLA2G6 ETS2 TNRC18 CIC BCL11A IGF1R ATXN1 NFKB2 NR3C1 IGFBP2 HIVEP2 PDLIM7 ZBTB20 PPARD LRCH4
